POP5 (Homo sapiens): relations recorded in curated interaction databases

POP5 interacts with C18orf21 (IntAct/BioGRID) [PMID 28514442, 33961781]; CAMK2B (IntAct/BioGRID) [PMID 25416956]; CCDC102B (IntAct/BioGRID) [PMID 25416956, 32296183]; CEP44 (IntAct/BioGRID) [PMID 25416956, 32296183]; DCDC2 (IntAct/BioGRID) [PMID 32296183]; DDRGK1 (BioGRID) [PMID 32807901]; ENOX1 (BioGRID) [PMID 33961781]; ENOX2 (BioGRID) [PMID 33961781]; GALE (BioGRID) [PMID 33961781]; HNF4A (BIND) [PMID 14988562]; INCA1 (IntAct/BioGRID) [PMID 32296183]; KRT34 (IntAct/BioGRID) [PMID 32296183]; KRT40 (IntAct/BioGRID) [PMID 25416956]; LARP7 (BioGRID) [PMID 29845934]; NDUFAB1 (IntAct/BioGRID) [PMID 32296183]; NEPRO (BioGRID) [PMID 33961781]; NPM3 (BioGRID) [PMID 33961781]; PDCD1 (IntAct/BioGRID) [PMID 28514442, 33961781]; POP1 (IntAct/BioGRID/HPRD) [PMID 15096576, 30454648, 33961781]; POP4 (BIND/IntAct/BioGRID/HPRD) [PMID 15096576, 26186194, 28514442, 30454648, 33961781]; POP7 (IntAct/BioGRID) [PMID 30454648, 33961781]; RAF1 (BioGRID) [PMID 36244648]; REL (IntAct/BioGRID) [PMID 25416956]; RPP14 (BIND/IntAct/BioGRID/HPRD) [PMID 15096576, 30454648, 33961781]; RPP21 (IntAct/BioGRID) [PMID 28514442, 30454648, 33961781].
POP5 interacts with RPP25 (IntAct/BioGRID/HPRD) [PMID 15096576, 26186194, 28514442, 30454648, 33961781]; RPP25L (BioGRID) [PMID 33961781]; RPP30 (IntAct/BioGRID) [PMID 28514442, 30454648, 32296183, 33961781]; RPP38 (IntAct/BioGRID) [PMID 30454648, 33961781]; RPP40 (IntAct/BioGRID) [PMID 30454648, 33961781]; TPP1 (BioGRID) [PMID 33961781]; TRAF1 (IntAct/BioGRID) [PMID 25416956, 32296183]; UBC (BioGRID) [PMID 23314748]; USHBP1 (IntAct/BioGRID) [PMID 32296183]; ZRANB1 (BioGRID) [PMID 35944360].
POP5 is in a complex with POP1 (IntAct/CORUM) [PMID 14681455, 15096576, 16723659, 30454648, 33571640, 34638646]; POP4 (IntAct/CORUM) [PMID 14681455, 15096576, 16723659, 30454648, 33571640, 34638646]; POP7 (IntAct/CORUM) [PMID 14681455, 15096576, 16723659, 30454648, 33571640, 34638646]; RPP14 (IntAct/CORUM) [PMID 14681455, 15096576, 16723659, 30454648, 34638646]; RPP21 (IntAct/CORUM) [PMID 14681455, 15096576, 16723659, 30454648, 34638646]; RPP25 (IntAct/CORUM) [PMID 14681455, 15096576, 16723659, 30454648, 33571640, 34638646]; RPP30 (IntAct/CORUM) [PMID 14681455, 15096576, 16723659, 30454648, 33571640, 34638646]; RPP38 (IntAct/CORUM) [PMID 14681455, 15096576, 16723659, 30454648, 33571640, 34638646]; RPP40 (IntAct/CORUM) [PMID 14681455, 15096576, 16723659, 30454648, 33571640, 34638646].